Gait Imbalance
Homo sapiens, Harmonizome dataset DisGeNET Gene-Phenotype Associations

Link: https://www.disgenet.org/browser/0/1/0/C1836150
Set type: phenotype
Association: gene-phenotype associations curated from genetic association studies
Measurement: genetic association by data aggregation from genome-wide association and other genetic association studies

Genes (56):
ADGRG1, AFG3L2, ALS2, ATP5F1D, ATXN1, ATXN10, BAZ1B, BBS1, CCDC28B, CHD4, CLIP2, DARS2, DNAJC6, ELN, ERLIN2, FKRP, FLNC, FXN, GATAD2B, GCH1, GTF2I, GTF2IRD1, HSPB1, HSPB8, HTRA2,
KCNC1, LIMK1, LRRK2, MAPT, MECP2, MIPEP, MLXIPL, MPV17, NAGLU, PARK7, PIK3R5, PINK1, PLA2G6, PMP22, PODXL, PPP3CA, PRKN, RFC2, RNASEH1, RRM2B, SETX, SNCA, STRN4, TBL2, TMEM94,
TTBK2, TTN, TUBB6, UCHL1, VCP, VPS13C
